Organism: Homo sapiens
Source: Enrichr library Rummagene kinases
Set type: gene sets mined from supplementary tables of open-access papers
Resource: https://rummagene.com/

Genes (310):
SLC6A12, APOA4, CD248, LRRC32, CD177, NPPB, IFNA4, S100A7A, REEP4, GAS1, FAM110D, ANKLE1, CRIP3, FTMT, HLA-DRB1, DNAAF1, PRSS22, GZMH, GTSF1L, VASH1, HLA-DRB4, DEFB103A, IFNA14, CAMP, OXT,
IFNA10, PYY, NIPAL4, SLC60A1, PSORS1C2, REEP1, TMEM79, REEP2, GIP, PRR23A, IGF2, PRRT3, MGAT3, OR10S1, LRTM2, TESK2, DLK2, CDKN1C, SLC13A5, TMEM218, IFNA6, S100A7P3, GPBAR1, CEACAM7, DCSTAMP,
ASF1B, TNFRSF4, KRTAP1-5, ZDHHC23, TSPAN11, FZD10, IFNA17, MYOZ3, EDN1, ORM1, TCHHL1, RBM24, LIPG, SPRR1A, KRTAP3-1, PPY, PBLD, SPAG4, OR2T8, GDNF, IFNA7, APLN, ACOT2, PROCR, YJEFN3,
RASL10B, KRTAP5-10, MFSD6L, CEACAM5, PRR23B, RIMS3, FXYD4, KRTAP1-4, WNT6, CHST14, NEU4, PRSS3P2, CACNA2D2, PRSS1, ACR, UQCRQ, SLC7A10, HTRA4, SYT11, SSC4D, KCNH3, CD226, LTBP2, FDX1, SIGLEC16,
SHD, SH2D6, VWA1, OR5C1, OR2H1, PCSK9, TFF3, AVP, TMEM270, PMP22, KRTAP1-3, TNFSF11, GJC2, NSL1, ADAT3, LTB4R, CAV1, PTGER2, TSEN34, OR10C1, MSC, TMEM170A, CEACAM6, ORM2, ABCC6,
PRSS2, PDIK1L, IFNA13, IFNLR1, BTF3L4, RGS16, CHI3L1, C2CD4B, RSPH6A, ZNF296, HSPA1A, TTBK2, SLC13A4, CYGB, SFXN2, MOBP, BNIP3L, EI24, RSAD1, CHRM1, KRTAP5-7, RNF224, RPRML, CYB561D1, DEFB129,
HLA-DRB5, PSG1, MIXL1, LTK, ADAM11, PSG8, FGF4, HGFAC, NHS, ZNF775, PRLH, CD164L2, GNG4, KRTAP1-1, SCML4, OR8B3, SLC28A1, PIP4K2A, JAML, LDB3, SIGLEC10, PENK, KRTAP12-2, VCAM1, SLC36A2,
COL17A1, KCNK6, CRB3, PSG3, HS3ST2, EDN2, PSG7, OLFM4, MMP14, LMX1B, STRA6, TMEM213, PSG6, OR13J1, S100A9, LAMC3, IFNA8, CCR10, RLN3, KRTAP12-3, HLA-DRB3, OR2T12, S100A7, MFSD2B, PRELP,
TMEM88, CD300C, GZMB, KRT81, MMP2, SLC22A8, NEU3, LIMS2, MYMK, UCK1, LCN2, EMILIN3, TMEM91, CLDN4, TCEA1, KLHL34, RNF182, KRTAP5-2, ZNF629, TMEM132A, IFNA1, PRR23C, OR8B2, PRSS3, RFX8,
ING2, RGMA, SERPINA1, DEFB103B, INHBB, MYOD1, PSG9, CTRC, DOCK1, FOXO4, A4GALT, NMNAT2, EMP2, INSYN1, ANKRD34B, KRTAP4-5, TMEM132B, GPR84, ZDHHC12, CEACAM1, KCNE5, IFNA16, PRSS8, C1R, SYNGR2,
CAMK2N2, KCNC3, NDUFAB1, CD3E, CADM1, LINGO4, SIGLEC11, LTA, IFNA21, KRTAP4-11, APOA1, GGT5, PSG4, AGMAT, ATP6V0E2, XIRP1, INSC, PRDM8, SLC5A6, NXNL2, TRPT1, ACOT1, NXPH4, TLR9, SLC2A14,
CXCR1, PYY3, ADAMTSL5, ZSCAN30, RNF222, GHSR, GKN1, LAMB2, CNFN, THSD1, TOR1B, CLDN14, SSTR4, FAM241B, DNAAF5, PDCD1LG2, RNF125, FCRLB, KRTAP4-3, PGK1, IFNA2, SLC2A3, PTH2, PAQR6, COL20A1,
IFNA5, TTC9B, GJB5, CMKLR1, CYP2W1, OR2T33, TPSG1, LY6D, CUL9, GDF7

Gene list: PMC4130659-NIHMS57110-supplement-1.xlsx-Table S3-Supplementary Table 3 Genes Up Or Down Regulated By Pip4k2a KD In MLL-AF9 AML Cells Or Normal KIT BM HSPCs See Also Figures 5G H KIT
Study: PMC4130659
